microRNA set: GO0021953 central nervous system neuron differentiation
Species: Mus musculus
Database: miEAA, miRWalk GO mature

microRNAs (10):
mmu-miR-124-3p, mmu-miR-125b-5p, mmu-miR-132-3p, mmu-miR-15a-5p, mmu-miR-26a-5p, mmu-miR-324-5p, mmu-miR-326-3p, mmu-miR-340-5p, mmu-miR-466h-5p, mmu-miR-7b-5p
